Adenylate cyclase activating pathway
Homo sapiens, Harmonizome dataset Reactome Pathways

Link: http://www.reactome.org/PathwayBrowser/#/R-HSA-170660
Set type: pathway
Association: protein-pathway associations from curated pathways
Measurement: association by literature curation

Genes (10):
GNAL, ADCY1, ADCY8, ADCY5, ADCY3, ADCY4, ADCY2, ADCY9, ADCY7, ADCY6
